GO term: 4-hydroxy-3-polyprenylbenzoate decarboxylase activity
Species: Escherichia coli K-12
Database: Gene Ontology annotations
Description: Catalysis of the reaction: a 4-hydroxy-3-(all-trans-polyprenyl)benzoate + H+ = a 2-(all-trans-polyprenyl)phenol + CO2.
Identifier: GO:0008694
Synonyms: 3-polyprenyl 4-hydroxybenzoate decarboxylase activity; 3-polyprenyl-4-hydroxybenzoate carboxy-lyase activity; polyprenyl p-hydroxybenzoate decarboxylase activity; PPHB decarboxylase activity
Parent terms: is a carboxy-lyase activity
Aspect: molecular function
Evidence codes: IBA biological aspect of ancestor; IDA direct assay; IEA electronic annotation; IMP mutant phenotype

Genes annotated directly (1):
- ubiD (3-octaprenyl-4-hydroxybenzoate decarboxylase): enables, IMP PMID:4897112; IDA PMID:782527; IEA; IBA
